# GPR63

Organism: Homo sapiens
Source: miEAA, miRTarBase mature

microRNAs (24):
- hsa-let-7d-5p
- hsa-miR-10a-5p
- hsa-miR-1264
- hsa-miR-26b-5p
- hsa-miR-3159
- hsa-miR-3161
- hsa-miR-3180-5p
- hsa-miR-3929
- hsa-miR-4329
- hsa-miR-4433a-3p
- hsa-miR-4478
- hsa-miR-4524a-3p
- hsa-miR-4524b-3p
- hsa-miR-4695-5p
- hsa-miR-4768-3p
- hsa-miR-485-5p
- hsa-miR-506-5p
- hsa-miR-520a-5p
- hsa-miR-525-5p
- hsa-miR-599
- hsa-miR-665
- hsa-miR-6884-5p
- hsa-miR-6894-5p
- hsa-miR-892c-5p
